Disease: Alzheimer's disease 3
Species: Mus musculus
Database: Alliance of Genome Resources disease annotations
Description: An Alzheimer's disease that has material basis in mutation in the presenilin-1 gene (PSEN1) on chromosome 14q24.
Identifier: DOID:0110042
Synonyms: AD3; Alzheimer disease 3; Alzheimer disease 3, early-onset; Alzheimer disease familial 3; Alzheimer disease, familial, type 3; Alzheimer disease, type 3
Parent terms: is a autosomal dominant disease; is a Alzheimer's disease
Evidence codes: IEA electronic annotation; TAS traceable author statement

Associated genes (4):
- Apoe (apolipoprotein E): implicated via orthology, IEA based on APOE (Hsa)
- Kif5c (kinesin family member 5C): marker via orthology, IEA based on KIF5C (Hsa)
- Psen1 (presenilin 1): implicated, TAS (Psen1<tm1Mpm>) PMID:9883847; TAS (Psen1<tm1Vln>) PMID:11978821; TAS (Psen1<tm1Tak>) PMID:16377636; 2 more | implicated via orthology, IEA based on PSEN1 (Hsa), Psn (Dme), psen1 (Dre)
- Psen2 (presenilin 2): implicated via orthology, IEA based on Psn (Dme)

Shown not to apply (1):
- Psen1 : not implicated, TAS (Psen1<tm1Psgh>) PMID:10962005
